# histone deacetylase activity

Organism: Aspergillus nidulans FGSC A4
Source: Gene Ontology annotations
Aspect: molecular function
Evidence codes: IBA biological aspect of ancestor; IDA direct assay; IEA electronic annotation; IMP mutant phenotype; ISA sequence alignment

Removal of an acetyl group from a lysine residue in a histone.

Genes annotated directly (6):
- AN10449: enables, IEA
- ANIA_07019 (histone deacetylase hosB): enables, IBA
- ANIA_11067 (putative SIR2 family histone deacetylase): enables, IBA
- hdaA (histone deacetylase HDA1): enables, IDA PMID:12853613; IDA PMID:16215180; IMP PMID:16215180; IBA; 1 more | contributes to, IEA
- hosA (histone deacetylase HOS2): enables, IBA; IEA
- rpdA (histone deacetylase RPD3): enables, IDA PMID:12853613; IMP PMID:19940017; IBA; IEA; 1 more

Further genes annotated to more specific terms (4):
AN11873, AN1226, AN7461, ANIA_01782

Identifier: GO:0004407
Synonyms: histone deacetylase activity (NAD-independent)
Parent terms: is a protein lysine deacetylase activity; is a histone modifying activity
Child terms with annotated genes: histone deacetylase activity, NAD-dependent (5); histone H3K deacetylase activity (2); histone H4K deacetylase activity (1); histone deacetylase activity, hydrolytic mechanism (3)
